IRE1-mediated unfolded protein response
Caenorhabditis elegans, Gene Ontology annotations

The series of molecular signals mediated by the endoplasmic reticulum stress sensor IRE1 (Inositol-requiring transmembrane kinase/endonuclease). Begins with activation of IRE1 in response to endoplasmic reticulum (ER) stress, and ends with regulation of a downstream cellular process, e.g. transcription. One target of activated IRE1 is the transcription factor HAC1 in yeast, or XBP1 in mammals; IRE1 cleaves an intron of a mRNA coding for HAC1/XBP1 to generate an activated HAC1/XBP1 transcription factor, which controls the up regulation of UPR-related genes. At least in mammals, IRE1 can also signal through additional intracellular pathways including JNK and NF-kappaB.

Identifier: GO:0036498
Synonyms: endoplasmic reticulum unfolded protein response; IRE1 signaling; IRE1 branch of UPR; UPR signaling by IRE1 stress sensor
Parent terms: is a endoplasmic reticulum unfolded protein response
Aspect: biological process
Evidence codes: HEP high-throughput expression pattern; IBA biological aspect of ancestor; IDA direct assay; IEP expression pattern; IGI genetic interaction; IMP mutant phenotype

Genes annotated directly (115):
- sox-2 (HMG box domain-containing protein;Transcription factor sox-2): involved in, HEP PMID:16184190
- ckb-2 (Choline kinase B2): involved in, HEP PMID:12186849; HEP PMID:16184190; IDA PMID:25652260
- cdc-48.2 (Transitional endoplasmic reticulum ATPase homolog 2): involved in, HEP PMID:16184190
- Y41C4A.11 (LITAF domain-containing protein): acts upstream of or within, HEP PMID:12186849
- T24H7.2 (Hypoxia up-regulated protein 1): involved in, HEP PMID:16184190
- sel-1 (S5 DRBM domain-containing protein): involved in, HEP PMID:16184190
- sec-22 (Vesicle-trafficking protein SEC22b): involved in, HEP PMID:16184190
- xbp-1 (X-box-binding protein 1): involved in, IEP PMID:11779465; IGI with pek-1 PMID:11779465; IMP (part of defense response to Gram-negative bacterium) PMID:22125500; IMP (occurs in neuron) PMID:23791175; 1 more
- frpr-11 (G-protein coupled receptors family 1 profile domain-containing protein): acts upstream of or within, HEP PMID:16184190
- vsra-1 (Piwi domain-containing protein): involved in, HEP PMID:16184190
- idpc-5 (Intrinsically Disordered Protein, class C): acts upstream of or within, HEP PMID:12186849
- sec-12 (WD_REPEATS_REGION domain-containing protein): acts upstream of or within, HEP PMID:16184190
- sca-1 (Calcium-transporting ATPase): involved in, IGI with hsp-4 PMID:15907843; HEP PMID:16184190
- cdkr-3 (CDK5RAP3 protein homolog): involved in, HEP PMID:16184190
- catp-3 (Cation-transporting P-type ATPase N-terminal domain-containing protein): acts upstream of or within, HEP PMID:16184190
- cnx-1 (Calnexin): involved in, IGI with crt-1 PMID:16256074; IMP PMID:16256074; IEP PMID:17651753
- gad-3 (putative aldehyde oxidase gad-3): involved in, HEP PMID:12186849; HEP PMID:16184190
- hsp-3 (Heat shock 70 kDa protein C): involved in, IEP PMID:11779465; HEP PMID:12186849
- spcs-3 (Signal peptidase complex subunit 3): involved in, HEP PMID:16184190
- ger-1 (GDP-L-fucose synthase): involved in, HEP PMID:16184190
- gly-5 (Polypeptide N-acetylgalactosaminyltransferase 5): involved in, HEP PMID:16184190
- Y54G2A.18 (Endoplasmic reticulum transmembrane protein): acts upstream of or within, HEP PMID:16184190
- clec-121 (C-type lectin domain-containing protein): involved in, HEP PMID:16184190
- lonp-1 (Lon protease homolog, mitochondrial): involved in, HEP PMID:16184190
- lec-8 (putative galaptin lec-8): involved in, HEP PMID:12186849
- ire-1 (Serine/threonine-protein kinase;non-specific serine/threonine protein kinase): involved in, IMP PMID:11779465; IMP PMID:20733002; IGI with xbp-1 (has input xbp-1) PMID:22125500; IBA
- pdi-1 (Protein disulfide-isomerase 1): involved in, HEP PMID:16184190
- ZK1307.8 (Glucosidase 2 subunit beta): acts upstream of or within, HEP PMID:16184190
- sre-23 (Serpentine Receptor, class E (Epsilon)): acts upstream of or within, HEP PMID:16184190
- ostb-1 (Dolichyl-diphosphooligosaccharide--protein glycosyltransferase 48 kDa subunit): involved in, HEP PMID:16184190
- gst-1 (Glutathione S-transferase P): involved in, HEP PMID:16184190
- ckb-4 (Choline/ethanolamine kinase): involved in, HEP PMID:16184190
- fis-2 (FIS1-related protein fis-2): acts upstream of or within, HEP PMID:16184190
- acs-11 (fatty Acid CoA Synthetase family): involved in, HEP PMID:16184190
- imp-2 (Intramembrane protease 2): involved in, HEP PMID:16184190
- C14B9.2 (putative protein disulfide-isomerase A4): involved in, HEP PMID:12186849
- irld-6 (Receptor L-domain domain-containing protein): acts upstream of or within, HEP PMID:16184190
- cdr-4 (CaDmium Responsive): acts upstream of or within, HEP PMID:12186849
- sdz-35 (BTB domain-containing protein): acts upstream of or within, HEP PMID:16184190
- col-109 (Nematode cuticle collagen N-terminal domain-containing protein): involved in, HEP PMID:12186849
- cutc-1 (Copper homeostasis protein cutC homolog): involved in, HEP PMID:16184190
- uggt-1 (UDP-Glucose Glycoprotein glucosylTransferase): involved in, IMP PMID:22073243
- mals-1 (Mitochondrial Assembly of ribosomal Large Subunit): involved in, HEP PMID:16184190
- dnj-27 (DnaJ homolog subfamily C member 10;Thioredoxin domain-containing protein): involved in, HEP PMID:16184190; IMP PMID:23641861; IBA
- rfgp-1 (ADP-ribosylation factor GTPase-activating protein 1): involved in, HEP PMID:16184190
- F41B4.3 (Proteobacterial sortase system OmpA family protein): acts upstream of or within, HEP PMID:12186849
- tmed-1 (GOLD domain-containing protein): involved in, HEP PMID:16184190
- F54C8.7 (AH domain-containing protein): involved in, HEP PMID:16184190
- F22E5.6 (BTB domain-containing protein): acts upstream of or within, HEP PMID:16184190
- spcs-1 (Signal peptidase complex subunit 1): involved in, HEP PMID:16184190
- let-607 (CREB-H transcription factor homolog let-607): involved in, HEP PMID:16184190
- srp-7 (Serpin domain-containing protein): involved in, HEP PMID:12186849; HEP PMID:16184190
- dhhc-10 (Palmitoyltransferase): involved in, HEP PMID:16184190
- pdi-2 (Protein disulfide-isomerase 2): involved in, HEP PMID:12186849
- C47E12.3 (alpha-1,2-Mannosidase): involved in, HEP PMID:16184190
- ech-3 (Enoyl-CoA hydratase): involved in, HEP PMID:16184190
- unc-68 (Ryanodine receptor): involved in, HEP PMID:16184190
- apy-1 (Apyrase apy-1): involved in, IEP PMID:18216284
- R12E2.13 (MIR domain-containing protein): acts upstream of or within, HEP PMID:16184190
- F46C5.9 (WD_REPEATS_REGION domain-containing protein): acts upstream of or within, HEP PMID:16184190
- sec-11 (Signal peptidase complex catalytic subunit SEC11): involved in, HEP PMID:16184190
- snap-1 (Alpha-soluble NSF attachment protein;C2H2-type domain-containing protein): involved in, HEP PMID:16184190
- dsc-4 (Microsomal triglyceride transfer protein homolog): involved in, HEP PMID:12186849; HEP PMID:16184190
- Y41E3.8 (Glycine Rich Secreted Protein): acts upstream of or within, HEP PMID:16184190
- T14G8.3 (Hypoxia up-regulated protein 1): involved in, HEP PMID:12186849
- R07E5.7 (vacuolar ATPase assembly integral membrane protein VMA21): involved in, HEP PMID:16184190
- tag-335 (Mannose-1-phosphate guanylyltransferase catalytic subunit beta): involved in, HEP PMID:16184190
- hsp-70 (Heat shock protein 70): involved in, HEP PMID:12186849
- T13C5.6 (Phosphatidic acid phosphatase type 2/haloperoxidase domain-containing protein): acts upstream of or within, HEP PMID:16184190
- spcs-2 (Signal peptidase complex subunit 2): involved in, HEP PMID:16184190
- mpdu-1 (Mannose-P-dolichol utilization defect 1 protein homolog): acts upstream of or within, HEP PMID:16184190
- hsp-16.48 (Heat shock protein Hsp-16.48/Hsp-16.49): involved in, HEP PMID:12186849
- fipr-24 (FIP (Fungus-Induced Protein) Related): acts upstream of or within, HEP PMID:16184190
- dpy-18 (Prolyl 4-hydroxylase subunit alpha-1): involved in, HEP PMID:16184190
- hsp-16.41 (Heat shock protein Hsp-16.41): involved in, HEP PMID:12186849
- ero-1 (Endoplasmic oxidoreductin;Endoplasmic reticulum oxidoreductin-1): involved in, HEP PMID:16184190; IEP PMID:27540856
- C36B7.6 (Cleft lip and palate transmembrane protein 1 homolog): acts upstream of or within, HEP PMID:16184190
- sel-11 (E3 ubiquitin-protein ligase hrd-1): involved in, HEP PMID:16184190
- crt-1 (Calreticulin): involved in, IGI with cnx-1 PMID:16256074; IMP PMID:16256074; IMP PMID:17651753
- cup-2 (Derlin-1): involved in, HEP PMID:16184190
- rfgp-2 (ARF GTPase activating Protein): involved in, HEP PMID:16184190
- ubxn-1 (UBX domain-containing protein 1): acts upstream of or within, HEP PMID:16184190
- hut-1 (UAA transporter): involved in, HEP PMID:16184190
- erd-2.1 (ER lumen protein-retaining receptor erd-2.1): involved in, HEP PMID:16184190
- lips-11 (LIPaSe related): involved in, HEP PMID:16184190
- nlp-28 (QWGYGGY-amide): acts upstream of or within, HEP PMID:16184190
- col-89 (Nematode cuticle collagen N-terminal domain-containing protein): involved in, HEP PMID:16184190
- hsp-16.49 (Heat shock protein Hsp-16.48/Hsp-16.49): involved in, HEP PMID:12186849
- rtcb-1 (RNA-splicing ligase RtcB homolog): involved in, IMP PMID:25366321; IMP PMID:25429148
- ubc-13 (Ubiquitin-conjugating enzyme E2 13): involved in, HEP PMID:16184190
- nsf-1 (Vesicle-fusing ATPase): involved in, HEP PMID:16184190
- F52B11.2 (putative phosphomannomutase): involved in, HEP PMID:16184190
- der-2 (Derlin-2): involved in, HEP PMID:16184190
- ile-1 (L-type lectin-like domain-containing protein): involved in, HEP PMID:16184190
- stc-1 (Heat shock 70 kDa protein 13): involved in, IMP PMID:15907843
- Y38F1A.2 (E3 ubiquitin-protein ligase RNF170): acts upstream of or within, HEP PMID:16184190
- hsp-16.1 (Heat shock protein Hsp-16.1/Hsp-16.11): involved in, HEP PMID:12186849
- acl-12 (Putative 1-acyl-sn-glycerol-3-phosphate acyltransferase acl-12): involved in, HEP PMID:16184190
- rft-2 (Riboflavin transporter;Riboflavin transporter rft-2): involved in, HEP PMID:16184190
- idpc-2 (Intrinsically Disordered Protein, class C): acts upstream of or within, HEP PMID:12186849
- F18H3.4 (Lebercilin domain-containing protein): involved in, HEP PMID:16184190
- skn-1 (BZIP domain-containing protein;Protein skinhead-1): involved in, IEP PMID:24068940
- bca-1 (Beta carbonic anhydrase 1): acts upstream of or within, HEP PMID:16184190
- T06D8.9 (Store-operated calcium entry-associated regulatory factor): acts upstream of or within, HEP PMID:16184190
- crld-1 (Protein disulfide isomerase crld-1): involved in, HEP PMID:16184190
- rer-1 (Protein RER1 homolog): involved in, HEP PMID:16184190
- gale-1 (UDP-glucose 4-epimerase): involved in, HEP PMID:16184190
- bre-1 (GDP-mannose 4,6 dehydratase 1): involved in, HEP PMID:12186849
- tag-353 (Ubiquitin-like domain-containing protein): acts upstream of or within, HEP PMID:16184190
- warf-1 (ADP-ribosylation factor 1-like 1): involved in, HEP PMID:12186849
- gfat-1 (glutamine--fructose-6-phosphate transaminase (isomerizing)): involved in, HEP PMID:16184190
- uggt-2 (UDP-glucose:Glycoprotein Glucosyltransferase): involved in, IGI with ire-1 PMID:22073243
- hsp-16.11 (Heat shock protein Hsp-16.1/Hsp-16.11): involved in, HEP PMID:12186849
- pept-2 (Peptide transporter family 2): involved in, HEP PMID:16184190
- rrf-2 (RNA-directed RNA polymerase): acts upstream of or within, HEP PMID:16184190
